GO term: L-cysteine transmembrane transporter activity
Species: Schizosaccharomyces pombe
Database: Gene Ontology annotations
Description: Enables the transfer of L-cysteine from one side of a membrane to the other.
Identifier: GO:0033229
Parent terms: is a sulfur amino acid transmembrane transporter activity; is a neutral L-amino acid transmembrane transporter activity; is a L-amino acid transmembrane transporter activity
Aspect: molecular function
Evidence codes: IBA biological aspect of ancestor

Genes annotated directly (2):
- SPOM_SPCPB1C11.03 (cysteine transporter): enables, IBA
- SPOM_SPBPB10D8.01 (cysteine transporter): enables, IBA
